negative regulation of centriole elongation
Bos taurus, Gene Ontology annotations

Any process that stops, prevents or reduces the frequency, rate or extent of centriole elongation.

Identifier: GO:1903723
Synonyms: down regulation of centriole elongation; down-regulation of centriole elongation; downregulation of centriole elongation
Parent terms: is a negative regulation of cell cycle process; is a regulation of centriole elongation
Regulates: negatively regulates centriole elongation
Aspect: biological process
Evidence codes: IEA electronic annotation

Genes annotated directly (1):
- POC5 (POC5 centriolar protein): involved in, IEA
